CTCF (CCCTC-binding factor)
Homo sapiens, ChEA3 tissue library, muscle

Content: genes co-expressed with the factor in samples of this tissue

Co-expressed genes (300):
PHF2, E2F6, DCAF5, RTF1, MVB12B, PIP4K2B, TCEA3, VAPB, COBL, RAF1, TAF4, CAP2, MYLIP, PRUNE1, LSM14B, RCSD1, SYPL2, CS, MED24, PCIF1, GKAP1, RPRD1B, HTATSF1, FHL3, CDKN1B,
CYYR1, JPH1, ZNF853, RTN2, CACNG6, ZNF592, REPIN1, GMPR, NMNAT3, RPRD2, KAT8, TRAP1, KLHDC3, UBE2G1, ILRUN, FOXJ2, SATB1, SRRD, RPUSD4, ANKRD46, TNNI2, SRPK3, TMEM38A, STK25, TFEB,
BCL7A, CACNG1, USP19, RAD23A, EEF1A2, ZNF76, CBFA2T3, CAMK2B, GAMT, DIS3L, TNNC2, PROB1, C19orf47, PPP3CB, CRKL, HSF2, HJV, ADSS1, SH2D3C, FXR1, FOXO4, LRRC20, DENND4B, ALDH5A1, TNNT3,
CAMK2A, SRL, DCAF6, MAMSTR, TADA2B, ENSA, FAF1, SEMA6C, NFYC, POPDC3, LBX1, DYRK1B, CBLL1, SETD3, CNNM4, SHMT1, YWHAG, HADH, PANK4, OGDH, MAP6D1, NKAIN1, DUSP26, CCDC97, SEMA4D,
MYOZ1, ACTN2, SLC29A2, TRIP10, ZBTB18, THRA, SAMM50, MYOZ3, GNPAT, PRKN, RBM17, RAVER2, VDAC3, KCNA7, AKAP1, HIRIP3, AMIGO1, RBFOX1, SLN, CAMSAP1, CARM1, TMOD4, TMEM143, ACO2, TMEM201,
TSPAN7, SLC24A3, PPP1R1A, DNAJA3, KCNJ12, HOXA10, TBC1D4, CMBL, TMEM52, UBQLN4, SBK1, TRMT1L, MEF2D, ATPAF1, PACSIN3, USP30, CNKSR1, EEPD1, RNF157, ZNF423, APOBEC2, MAOB, RNF123, PLAAT1, CNBP,
PRKAR2A, STAT5B, CLIC5, RPL3L, DYNLL2, LDB3, PRKACA, CHRNA10, IMMT, IPO13, USP2, SCN1B, NDRG2, FXYD1, PDK2, MFN2, CACNB1, C22orf39, ANKRD23, ZNF784, COQ7, NEURL1, KAT14, LRRC14B, TEF,
PFKM, KLHL38, HIF1AN, SMTNL1, GOT2, ANK1, UBAC1, PHF10, LRPPRC, STAC3, MYH14, DNAJB6, RRAGD, TRAK1, DUSP29, RORC, PMF1, OSBPL1A, CUTC, ALKBH5, CUL3, NRDC, FAAH, PYGM, TRIM7,
SMTNL2, RANBP10, UQCRC1, TLE1, TMOD1, JPH2, KCNS3, ASB12, KANK3, ENO3, DCUN1D2, PRKCQ, BCL2, FAM47E-STBD1, EIF4E3, RGMA, STBD1, PGM1, UNG, AMPD1, ASB16, CASQ1, TBX1, IDH2, PGPEP1L,
CCDC69, PHKG1, SOBP, ARX, MYLK2, BLCAP, TM6SF1, GID4, DBNDD2, EIF2B5, FHOD1, GIMAP4, PLPP7, WDTC1, FITM1, CAND2, KCNJ11, LMOD3, NOP9, MAP2K7, IMPA2, ASB15, ACADS, ART1, NIPSNAP3B,
FAM220A, PCMTD2, ACHE, SGF29, CLUH, ASB8, CLYBL, NRF1, CEP85, FAM78B, ASB10, KBTBD12, RXRA, COQ8A, SGCA, ATP2B2, TMEM94, CUL1, CFAP46, PALD1, RBM38, ALDH1L1, KEAP1, PEX5, RBM24,
RNF10, ECH1, PTP4A3, TRIM54, SLAIN2, PFKFB1, LSMEM1, COX10, ANKRD40, RSAD1, CHCHD3, OSBP, ADHFE1, ST3GAL3, PPM1J, FEM1A, PREP, ATP2A1, NGRN, FAM217B, CBX7, IDH3B, FXN, RCOR3, COX6A2
